Organism: Sus scrofa
Source: Gene Ontology annotations
Aspect: biological process
Evidence codes: IEA electronic annotation

Genes annotated directly (3):
- DRD3: involved in, IEA
- SNCA (synuclein alpha): involved in, IEA
- SYT1 (synaptotagmin 1): involved in, IEA

GO term: regulation of dopamine secretion
Any process that modulates the frequency, rate or extent of the regulated release of dopamine.
Identifier: GO:0014059
Parent terms: is a regulation of catecholamine secretion
Regulates: regulates dopamine secretion
